# trigeminal nerve morphogenesis (GO:0021636)

Organism: Danio rerio
Source: FishEnrichr library GO Biological Process GeneRIF Predicted zscore
Set type: genes predicted for the term from their co-expression with genes already linked to it

Genes (65):
appa, appb, aqp3a, arhgap1, atp6v0cb, cacna1aa, cacna1ab, canx, cldnb, clstn1, cntn1b, col1a1b, col2a1b, col4a5, col4a6, dlx1a, dlx5a, dlx6a, dmxl2, ebf2, edn1, elavl4, epha4a, evx2, ewsr1a,
fez1, fezf2, fgfr2, fus, gbx2, glra1, gsk3ba, isl1a, isl2a, lum, mab21l1, map1b, maptb, meis1b, ndrg4, nr2f1a, nr2f2, otpa, otpb, otx2b, pax6a, pax6b, prdx1, scn8aa, shox,
six3b, six7, slc6a5, slc6a9, snap25a, sox4b, sox5, sp9, sptan1, tfap2a, tfap2c, tox, tp63, twist3, vsx1
